# mRNA 3'-UTR AU-rich region binding

Organism: Macaca mulatta
Source: Gene Ontology annotations
Aspect: molecular function
Evidence codes: IBA biological aspect of ancestor; IEA electronic annotation

Binding to a region containing frequent adenine and uridine bases within the 3' untranslated region of a mRNA molecule or in pre-mRNA intron. The ARE-binding element consensus is UUAUUUAUU. ARE-binding proteins control the stability and/or translation of mRNAs.

Genes annotated directly: enables, IBA; IEA (6):
ZFP36, ELAVL3, EXOSC8, NUDT21, TIA1, ELAVL1

Genes annotated directly: enables, IEA; IBA (4):
- ELAVL4 (ELAV like RNA binding protein 4)
- EXOSC9 (exosome component 9)
- ZFP36L1 (ZFP36 ring finger protein like 1)
- ZFP36L2 (ZFP36 ring finger protein like 2)

Genes annotated directly: enables, IBA (4):
EXOSC7, ELAVL2, EIF3G, TIAL1

Genes annotated directly: enables, IEA (11):
AGO2 ARID5A DHX36 EXOSC4 FXR1 HNRNPA0 ILF3 MEX3D RBM24 RBMS3 ZC3H12A

Identifier: GO:0035925
Synonyms: adenylate/uridylate-rich element binding; mRNA 3'-UTR adenylate/uridylate-rich element binding
Parent terms: is a mRNA 3'-UTR binding
